GO term: superoxide-generating NADPH oxidase activator activity
Species: Xenopus tropicalis
Database: Gene Ontology annotations
Description: Binds to and increases the activity of the enzyme superoxide-generating NADPH oxidase.
Identifier: GO:0016176
Parent terms: is a enzyme activator activity
Aspect: molecular function
Evidence codes: IBA biological aspect of ancestor; IEA electronic annotation

Genes annotated directly: enables, IEA; IBA (4):
ncf1, ncf2, ncf4, sh3pxd2b

Genes annotated directly: enables, IBA (5):
- noxa1 (NADPH oxidase activator 1)
- noxo1.2 (NADPH oxidase organizer 1 gene 2)
- noxo1 (NADPH oxidase organizer 1)
- sh3pxd2a (SH3 and PX domains 2A)
- LOC101733866 (NADPH oxidase organizer 1-like)
